fluticasone
Homo sapiens, Harmonizome dataset GeneRIF Biological Term Annotations

Set type: biological term
Association: gene-biological term associations from literature-supported statements describing functions of genes
Measurement: association by literature curation

Genes (9):
- ADRB2 (adrenoceptor beta 2)
- ANXA1 (annexin A1)
- CXCL10 (C-X-C motif chemokine ligand 10)
- CXCL8 (C-X-C motif chemokine ligand 8)
- CYP3A4 (cytochrome P450 family 3 subfamily A member 4)
- IL10 (interleukin 10)
- IL13 (interleukin 13)
- IL5 (interleukin 5)
- PLA2G4A (phospholipase A2 group IVA)
